# thrombophilia

Organism: Homo sapiens
Source: Enrichr library OMIM Expanded
Set type: genes associated with a disease
Resource: http://www.omim.org/downloads

Genes (88):
- ADCY1 (adenylate cyclase 1)
- ADCY2 (adenylate cyclase 2)
- ADCY5 (adenylate cyclase 5)
- ADORA2A (adenosine A2a receptor)
- ADRB2 (adrenoceptor beta 2)
- AHR (aryl hydrocarbon receptor)
- AIP (AHR interacting HSP90 co-chaperone)
- AKAP13 (A-kinase anchoring protein 13)
- APC (APC regulator of Wnt signaling pathway)
- ARHGEF4 (Rho guanine nucleotide exchange factor 4)
- ARNT (aryl hydrocarbon receptor nuclear translocator)
- AXIN2 (axin 2)
- BUB1 (BUB1 mitotic checkpoint serine/threonine kinase)
- CAV1 (caveolin 1)
- CAV3 (caveolin 3)
- CCND1 (cyclin D1)
- CDK1 (cyclin dependent kinase 1)
- CDX2 (caudal type homeobox 2)
- CEBPA (CCAAT enhancer binding protein alpha)
- CGA (glycoprotein hormones, alpha polypeptide)
- CREB1 (cAMP responsive element binding protein 1)
- CREBBP (CREB binding lysine acetyltransferase)
- CRHR1 (corticotropin releasing hormone receptor 1)
- CSNK2A1 (casein kinase 2 alpha 1)
- CSNK2A2 (casein kinase 2 alpha 2)
- CTBP1 (C-terminal binding protein 1)
- CTNNB1 (catenin beta 1)
- CXCR2 (C-X-C motif chemokine receptor 2)
- DRD1 (dopamine receptor D1)
- DRD2 (dopamine receptor D2)
- EGFR (epidermal growth factor receptor)
- EP300 (EP300 lysine acetyltransferase)
- FGB (fibrinogen beta chain)
- FGG (fibrinogen gamma chain)
- FOS (Fos proto-oncogene, AP-1 transcription factor subunit)
- FUS (FUS DNA/RNA binding protein)
- GIPC1 (GIPC PDZ domain containing family member 1)
- GNAI2 (G protein subunit alpha i2)
- GNAQ (G protein subunit alpha q)
- GNAS (GNAS complex locus)
- GTF2B (general transcription factor IIB)
- HDAC2 (histone deacetylase 2)
- HMGA2 (high mobility group AT-hook 2)
- HNF1A (HNF1 homeobox A)
- HNF1B (HNF1 homeobox B)
- HNF4A (hepatocyte nuclear factor 4 alpha)
- HRG (histidine rich glycoprotein)
- HSP90AA1 (heat shock protein 90 alpha family class A member 1)
- IGF1R (insulin like growth factor 1 receptor)
- IQGAP1 (IQ motif containing GTPase activating protein 1)
- JAK1 (Janus kinase 1)
- JAK2 (Janus kinase 2)
- KPNA2 (karyopherin subunit alpha 2)
- LHB (luteinizing hormone subunit beta)
- LHCGR (luteinizing hormone/choriogonadotropin receptor)
- MEN1 (menin 1)
- NCOR2 (nuclear receptor corepressor 2)
- NFKB1 (nuclear factor kappa B subunit 1)
- NHERF1 (NHERF family PDZ scaffold protein 1)
- NR2F1 (nuclear receptor subfamily 2 group F member 1)
- OPRD1 (opioid receptor delta 1)
- PIK3R1 (phosphoinositide-3-kinase regulatory subunit 1)
- PLAG1 (PLAG1 zinc finger)
- PLAT (plasminogen activator, tissue type)
- PLG (plasminogen)
- POU2F1 (POU class 2 homeobox 1)
- PPARA (peroxisome proliferator activated receptor alpha)
- PPP2CA (protein phosphatase 2 catalytic subunit alpha)
- PRKACA (protein kinase cAMP-activated catalytic subunit alpha)
- PROC (protein C, inactivator of coagulation factors Va and VIIIa)
- PROS1 (protein S)
- PTGIR (prostaglandin I2 receptor)
- PTK2 (protein tyrosine kinase 2)
- PTPN13 (protein tyrosine phosphatase non-receptor type 13)
- PTPRK (protein tyrosine phosphatase receptor type K)
- PTPRU (protein tyrosine phosphatase receptor type U)
- RELA (RELA proto-oncogene, NF-kB subunit)
- RGS18 (regulator of G protein signaling 18)
- SERPIND1 (serpin family D member 1)
- SERPINE1 (serpin family E member 1)
- SMAD1 (SMAD family member 1)
- STAT3 (signal transducer and activator of transcription 3)
- TFAP2A (transcription factor AP-2 alpha)
- THBD (thrombomodulin)
- THRA (thyroid hormone receptor alpha)
- TSHB (thyroid stimulating hormone subunit beta)
- TSHR (thyroid stimulating hormone receptor)
- VIPR1 (vasoactive intestinal peptide receptor 1)
